Organism: Homo sapiens
Source: Probes & Drugs

Targets (4):
- SENP6 (SUMO specific peptidase 6): biochemical pActivity 5.21
- CASP3 (caspase 3): biochemical pActivity 5.14
- SENP7 (SUMO specific peptidase 7): biochemical pActivity 5.51
- SENP8 (SUMO peptidase family member, NEDD8 specific): biochemical pActivity 5.18

Compound: PD232743
